Organism: Homo sapiens
Source: IntOGen compendium of mutational cancer drivers

Drivers (13):
- ATRX (ATRX chromatin remodeler): loss of function, (3% of 58 samples, HARTWIG_WGS_SOFT_TISSUE_2023); (13% of 234 samples, TCGA_WXS_SOFT_TISSUE)
- CSMD3 (CUB and Sushi multiple domains 3): loss of function, (3% of 58 samples, HARTWIG_WGS_SOFT_TISSUE_2023); (3% of 234 samples, TCGA_WXS_SOFT_TISSUE)
- CTNNB1 (catenin beta 1): activating, (3% of 58 samples, HARTWIG_WGS_SOFT_TISSUE_2023)
- MYH11 (myosin heavy chain 11): activating, (3% of 234 samples, TCGA_WXS_SOFT_TISSUE)
- NF1 (neurofibromin 1): loss of function, (2% of 234 samples, TCGA_WXS_SOFT_TISSUE)
- PIK3CA (phosphatidylinositol-4,5-bisphosphate 3-kinase catalytic subunit alpha): activating, (5% of 58 samples, HARTWIG_WGS_SOFT_TISSUE_2023); (3% of 234 samples, TCGA_WXS_SOFT_TISSUE)
- PLCG1 (phospholipase C gamma 1): activating, (3% of 58 samples, HARTWIG_WGS_SOFT_TISSUE_2023)
- POT1 (protection of telomeres 1): activating, (3% of 58 samples, HARTWIG_WGS_SOFT_TISSUE_2023)
- PTEN (phosphatase and tensin homolog): activating, (2% of 234 samples, TCGA_WXS_SOFT_TISSUE)
- RB1 (RB transcriptional corepressor 1): loss of function, (6% of 234 samples, TCGA_WXS_SOFT_TISSUE)
- RET (ret proto-oncogene): loss of function, (1% of 234 samples, TCGA_WXS_SOFT_TISSUE)
- TET2 (tet methylcytosine dioxygenase 2): loss of function, (2% of 234 samples, TCGA_WXS_SOFT_TISSUE)
- TP53 (tumor protein p53): loss of function, (9% of 58 samples, HARTWIG_WGS_SOFT_TISSUE_2023); (28% of 234 samples, TCGA_WXS_SOFT_TISSUE)

Gene list: Driver genes in SOFT_TISSUE
Parent terms: is a Cancer driver genes, all tumour types
